abnormal semilunar valve morphology
Mus musculus, Mouse Genome Informatics, Mammalian Phenotype annotations of single-gene genotypes

any structural anomaly of the valves that gate the flow of blood from the ventricles into the aorta and pulmonary trunk

Identifier: MP:0002746
Synonyms: abnormal outflow tract valves morphology; abnormal semi-lunar valve morphology; abnormal semilunar valves morphology
Parent terms: is a abnormal heart valve morphology
Child terms with annotated genes: abnormal aortic valve morphology (81); abnormal pulmonary valve morphology (57); abnormal semilunar valve development (5); enlarged semilunar valve (11); small semilunar valve (2); thick semilunar valve (32); semilunar valve stenosis (32)

Genes whose perturbation gives this phenotype (22):
- Nfatc1 (nuclear factor of activated T cells, cytoplasmic, calcineurin dependent 1): Nfatc1<tm1Glm>/Nfatc1<tm1Glm> PMID:9515964; Nfatc1<tm1Glm>/Nfatc1<tm1Glm> PMID:21597012
- Brd2 (bromodomain containing 2): Brd2<em1(IMPC)Wtsi>/Brd2<em1(IMPC)Wtsi>
- Tbc1d32 (TBC1 domain family, member 32): Tbc1d32<b2b3260.1Clo>/Tbc1d32<b2b3260.1Clo>
- Ssr1 (signal sequence receptor, alpha): Ssr1<Gt(ble-lacZl)16Brr>/Ssr1<Gt(ble-lacZl)16Brr> PMID:17015483
- b2b3260Clo: b2b3260Clo/b2b3260Clo
- Hspg2 (perlecan (heparan sulfate proteoglycan 2)): Hspg2<tm1Ref>/Hspg2<tm1Ref> PMID:12142349
- Lbx1 (ladybird homeobox 1): Lbx1<em1Mwil>/Lbx1<em1Mwil> PMID:34906895
- Ackr3 (atypical chemokine receptor 3): Ackr3<tm1Litt>/Ackr3<tm1Litt>; Ackr3<tm1.1Twb>/Ackr3<tm1.1Twb> PMID:21246655
- Hbegf (heparin-binding EGF-like growth factor): Hbegf<tm1.1Mek>/Hbegf<tm1.1Mek> PMID:12621152
- Egfr (epidermal growth factor receptor): Egfr<tm2(EGFR)Wag>/Egfr<tm2(EGFR)Wag> PMID:12925580
- Tll1 (tolloid-like): Tll1<tm1Dgr>/Tll1<tm1Dgr> PMID:10331975
- Sh3pxd2a (SH3 and PX domains 2A): Sh3pxd2a<tm1b(EUCOMM)Wtsi>/Sh3pxd2a<tm1b(EUCOMM)Wtsi>
- Ntf3 (neurotrophin 3): Ntf3<tm1Par>/Ntf3<tm1Par> PMID:8841198
- Tbx1 (T-box 1): Tbx1<tm1(Fgf8)Vite>/Tbx1<tm1(Fgf8)Vite> PMID:16696966; Tbx1<tm1Bld>/Tbx1<tm1(Fgf8)Vite> PMID:16696966
- Cyp26b1 (cytochrome P450, family 26, subfamily b, polypeptide 1): Cyp26b1<em1Oncl>/Cyp26b1<em1Oncl> PMID:35364055
- Hey2 (hairy/enhancer-of-split related with YRPW motif 2): Hey2<tm1Kkb>/Hey2<tm1Kkb> PMID:15297376
- Sox4 (SRY (sex determining region Y)-box 4): Sox4<tm1Cle>/Sox4<tm1Cle> PMID:8614465; Sox4<tm2Cle>/Sox4<tm2Cle> PMID:8614465
- Bmpr2 (bone morphogenetic protein receptor type 2): Bmpr2<tm1Kml>/Bmpr2<tm1Kml> PMID:12441304; Bmpr2<b2b2556Clo>/Bmpr2<b2b2556Clo>
- Tgfb2 (transforming growth factor, beta 2): Tgfb2<tm1Doe>/Tgfb2<tm1Doe> PMID:11390347
- Hectd1 (HECT domain E3 ubiquitin protein ligase 1): Hectd1<b2b327Clo>/Hectd1<b2b327Clo>
- Phc1 (polyhomeotic 1): Phc1<tm1Os>/Phc1<tm1Os> PMID:9367423
- Foxc1 (forkhead box C1): Foxc1<tm1Blh>/Foxc1<tm1Blh> PMID:10479458

Further genes annotated to more specific terms (95):
Efna1, b2b3077.2Clo, Chst11, Wrn, Anks6, Rbpj, D930028M14Rik, Cybb, Cxcr4, Trim45, Camsap3, Tnf, Invs, Adam19, Wdpcp, b2b635Clo, b2b1432Clo, Trappc9, Dnah11, Xlch, Slc5a7, B9d2, Efnb2, b2b773Clo, Kcnj8,
b2b2187Clo, Ntrk3, b2b1929Clo, Notch1, Egr2, Nkx2-5, Smad6, Kl, Hoxa1, Kras, Nos3, Ets1, Prdm1, Adamts19, H13, Spp1, Dock1, Klf3, Ltap1, Capza2, Mus81, Hoxa3, Kif15, b2b464Clo, b2b1117Clo,
Gja1, Eln, b2b1297Clo, Tfap2a, Gata5, Hdp1, Galnt1, Chtop, Prmt7, Prrc2b, Kctd15, b2b246Clo, Cirsr, Myh10, Cxcl16, Hras, Zfpm2, Plce1, b2b999Clo, b2b3077Clo, Gata4, Idua, Cc2d2a, Pierce1, Sos1,
Vgll4, Matr3, b2b3121Clo, Cyfip2, Cplane1, b2b1580Clo, Xpnpep1, b2b1941Clo, Col4a2, Pcdha9, Mgp, Setd5, Adam17, Fgfrl1, Ehbp1l1, Actn2, Ssr2, Tcf7l2, Tulp4, Fuz
